PD181662
Homo sapiens, Probes & Drugs

Targets (5):
- CA14 (carbonic anhydrase 14): biochemical pActivity 7.25
- CA12 (carbonic anhydrase 12): biochemical pActivity 7.81
- CA2 (carbonic anhydrase 2): biochemical pActivity 6.97
- CA9 (carbonic anhydrase 9): biochemical pActivity 8.2
- CA1 (carbonic anhydrase 1): biochemical pActivity 5.08
